Organism: Mus musculus
Source: miEAA, miRTarBase mature

microRNAs (11):
mmu-miR-450b-3p, mmu-miR-1953, mmu-miR-3100-5p, mmu-miR-34b-5p, mmu-miR-340-5p, mmu-miR-181d-5p, mmu-miR-181c-5p, mmu-miR-582-5p, mmu-miR-181a-5p, mmu-miR-181b-5p, mmu-miR-26a-5p

microRNA set: Sgpp1
